# regulation of synaptic plasticity

Organism: Xenopus laevis
Source: Gene Ontology annotations
Aspect: biological process
Evidence codes: ISS sequence or structural similarity

A process that modulates synaptic plasticity, the ability of synapses to change as circumstances require. They may alter function, such as increasing or decreasing their sensitivity, or they may increase or decrease in actual numbers.

Genes annotated directly: acts upstream of or within, ISS (4):
f2r.L grin1.L c1h22orf39.L grin2a.L

Further genes annotated to more specific terms (6):
- nsmf.S (NMDA receptor synaptonuclear signaling and neuronal migration factor S homeolog)
- nsmf.L (NMDA receptor synaptonuclear signaling and neuronal migration factor L homeolog)
- fxr1.L (FMR1 autosomal homolog 1 L homeolog)
- fmr1.L (fragile X messenger ribonucleoprotein 1 L homeolog)
- fxr1.S (FMR1 autosomal homolog 1 S homeolog)
- fmr1.S (fragile X messenger ribonucleoprotein 1 S homeolog)

Identifier: GO:0048167
Parent terms: is a modulation of chemical synaptic transmission; is a regulation of biological quality
Child terms with annotated genes: regulation of neuronal synaptic plasticity (2); regulation of long-term synaptic potentiation (3); regulation of long-term synaptic depression (2)
